cataract 1 multiple types
Homo sapiens, Alliance of Genome Resources disease annotations

A cataract that has material basis in heterozygous mutation in the gene encoding the alpha-8 subunit of the gap junction protein (GJA8) on chromosome 1q21.

Identifier: DOID:0110231
Synonyms: CAE1; CATARACT 1, MULTIPLE TYPES, WITH OR WITHOUT MICROCORNEA; Cataract, Duffy-Linked; Cataract, Zonular Pulverulent 1; CTRCT1; CZP
Parent terms: is a autosomal dominant disease; is a cataract
Evidence codes: IAGP association of genotype and phenotype; IEA electronic annotation

Associated genes (1):
- GJA8 (gap junction protein alpha 8): implicated via orthology, IEA based on Gja8 (Mmu), Gja8 (Rno) | implicated, IAGP
